Factor: TAF2 (TATA-box binding protein associated factor 2)
Species: Homo sapiens
Database: ChIP-Atlas target genes
Method: ChIP-seq peaks within 5 kb of the transcription start site, averaged over public experiments; at most 1,000 genes are listed

Genes ranked by mean peak score (1000):
TAF5, ANP32E, DUX4, MTRNR2L2, MSH3, DHFR, ZSWIM6, PBLD, HNRNPH3, AGPAT4, MTRNR2L8, TMEM238, RPL28, RPS6, LRP6, TANK, MTRNR2L1, RPL37A, MCU, FRG2C, TSC1, GFI1B, RPS15, RPL31, MTF2,
RPLP1, RPS7, RPS10-NUDT3, RPS10, LRRC37A3, FUS, NELFA, EEF2, H4C11, MRPS10, RPL15, NKIRAS1, RPL36, PLAG1, CHCHD7, RPS8, RPS3A, RPL11, PCIF1, HSP90AB1, RPL10A, RPL12, LRSAM1, TAF6, CNPY4,
NFKBIL1, DDX39B, ATP6V1G2, APLP2, RPL5, MRPL1, RPL38, ITPR1, BTG1, TOB2, RPL29, NOCT, MTRNR2L9, H4C12, NUFIP2, EMILIN2, RPL9, LIAS, FRG2, ZNF34, RPL8, RPS3, RPL26, MTRNR2L10, USP21,
CCNL1, RPL37, EEF1G, ARL4A, RPS28, NDUFA7, SLC1A5, SLC3A2, TATDN3, NSL1, UBA3, ARL6IP5, CCNC, RRP15, KDM2A, MTRNR2L6, ZNFX1, INTS6, RACK1, PRADC1, CCT7, NDUFAF1, GADD45A, BEX4, PTMA,
NSFL1C, CITED2, TMEM242, RPL7A, MED22, NSRP1, CALM1, SNRPB, PPP1R8, PRDX1, H4C15, H4C14, CHEK1, RGPD2, RGPD1, ZBTB4, SLC35G6, POLR2A, PPP4R3A, TAB1, COMMD1, MNAT1, C9orf85, ABHD17B, EEF1AKMT4-ECE2,
EEF1AKMT4, ALG3, ATP5F1B, GADD45B, KAT6A, RPL7, RDH10, NACA, PRRC2A, AIF1, RPL6, EPHA7, RPL23, HNRNPC, PKM, RPL3, WDR48, SCN11A, SPHK2, RPL18, SACK1E, SEMA6A, EPHB1, NABP1, ZMAT4,
CCT4, KDM5B, VPS25, RPLP0, CCDC134, TOPORS, TZMP1, PCNA, RANBP3, ATP5MF-PTCD1, ATP5MF, NMT1, DCAKD, CTNNB1, MOCS3, DPM1, WDR74, CPT1C, ADM5, PTDSS1, MTERF3, EEF1A1, AP3S1, PLPP3, RPL10,
MYLIP, TOMM7, RPSA, SF3B5, RPL30, NHERF1, RPL27, FOXJ3, NUP54, NDUFB1, CPSF2, MBTPS2, DCAF8, TSNAXIP1, RANBP10, STK17B, RPS15A, RPL17-C18orf32, RPL17, CLNS1A, ZSCAN30, DOHH, FYRD1, RPL35, ARPC5L,
TRAF7, UBL7, SF3B3, COG4, RPL22L1, INTS5, ZC3H10, RPL41, CSKMT, C11orf98, RPL13, PHF5A, ACO2, RPS24, RPL34, POLR3A, NGB, COQ9, CIAPIN1, ATXN7L2, ACIN1, TIMM22, PFDN5, MYG1, SLC35E1,
RBM45, PDE11A, ANKRD13C, ZBTB37, METTL2A, H3C15, H3C14, H2AC19, H2AC18, PIGL, NCOR1, NXF1, UQCRH, RCC1, LRRC41, FAM204A, ZNF878, H3C12, H2BC17, H2AC17, EIF3A, AFG2B, OGA, GATM, NDUFS3,
KBTBD4, PHGDH, COQ5, PANK1, PTEN, KRR1, KLLN, MAP1LC3B, FBXO31, SLTM, TEFM, SUPT5H, H4C7, H3C7, H2BC9, AARS2, HNRNPU, CSDE1, PSMD8, CNNM2, FTL, RPL18A, DNAJC25-GNG10, DNAJC25, DNAJA3,
TM2D1, TET1, HNRNPA1, CBX5, TSLIG3B, NUS1, HAPSTR1, OAZ1, NRXN3, NCAPG, TNFRSF10D, RPS2, RNF151, CRLS1, KCTD5, CWC25, QRICH1, MATR3, ID2, TXNDC15, SUMF1, TRIP4, ZNF770, TTC17, VWA5A,
MAML1, ZNF621, TEX46, KDM1A, PSMA2, PCK2, NRL, MRPL32, ZKSCAN8, METTL15, KIF18A, TRAFD1, SLX1B, SLX1A, EIF4A2, BOLA2B, BOLA2, TIGD1, SMDT1, RPS4X, NUCLEOLIN, ITSN1, EIF4E2, CRYZL1, AP3S2,
PAF1, PDCD7, SEC62, TSC22D1, CARD8, ATG9A, ANKZF1, NME1-NME2, NME1, TCF4, MRM3, GLOD4, PCF11, RPS14, SINHCAF, SOX4, GTF3C6, NRDC, GTF3C3, MRPL44, HBS1L, TOMM6, GPN1, CCDC121, TUBB,
MDC1, BCL2L11, RPS19, CCDC59, USF1, OTUB1, BRIX1, NOP58, SRSF5, MRPL39, COPZ1, NR1H3, ACP2, TMA16, PTCD3, POLR1A, HEXIM2, UBB, TNRC6B, RPL24, AZIN1, H2AX, NPM1, FGFR1, DUS2,
DDX6, DDX28, RSL24D1, DHX36, ZNF629, ZNF207, UQCC2, SLC71A1, RGS3, FAM53C, CDC25C, PSMB4, PHAX, RAD23A, DNAJC19, CKS2, ARL14EP, PSMB2, HYCC1, ZMAT2, SBNO1, SUB1, RPS11, DDIT4, NOL11,
GET3, TRA2B, SGO1, EIF4B, EIF3D, DCP1A, UCHL5, RO60, UQCC6, BOLA2-SMG1P6, RPL22, DBI, C2orf76, ATF3, ZSWIM7, TTC19, ZNF518A, SUGCT, MPLKIP, FAM149B1, ECD, COX10, RNF34, PMAIP1, KDM5C,
RPUSD4, GTF2H3, SIRAL1, EIF2B1, CADM1, ZFAND5, SPRTN, RETSAT, PBRM1, GNL3, EXOC8, DNMBP, TIMM23, SF3A3, ECI1, UBE2L3, SUPT7L, SLC4A1AP, NSUN4, ATF4, RPS16, MPDU1, LOC100996842, CD68, ACTR8,
RPL19, CACNB1, RAD54L2, PWWP2A, KMT2D, TIMM17A, WRAP53, TP53, IMP3, FRA10AC1, SFT2D3, NDUFS4, HMGB1, BZW2, ANKMY2, TXN, SYNRG, SMPDL3B, NDUFAF2, ERCC8, DDX5, ASH2L, THOC3, SCML1, RSF1,
PPIA, AAMDC, VPS52, RPS18, B3GALT4, NIP7, NGRN, COG8, SAP18, PUM1, MRPL58, GARIN5A, EMC10, AMD1, SERPINI1, PDCD10, PABPN1L, NUF2, HDAC4, PFDN2, NUP160, NIT1, ATP5MC1, C11orf65, DIABLO,
BEX2, TUBA1A, MORC3, COL23A1, ACSL3, EMSY, ZNF23, TEKT2, SLC35A3, SDHD, DBT, ADPRS, NME3, MRPS34, G3BP1, EME2, TBC1D19, PUF60, POLR3D, AFF1, TAF3, GPATCH3, SH3KBP1, RNPS1, PARL,
CAVIN1, RPL32, CEP350, XRRA1, SPCS2, SLC38A2, SAR1B, RPL23A, RAB34, NDUFA12, MRPL20, KIFC2, ZFTRAF1, YWHAE, NUP188, DOLK, YARS2, FAF2, MRPS18B, YIPF2, TRAPPC6B, TIMM29, PNN, FANCD2, SLBP,
AQR, HNRNPM, NOTCH2NLA, GPHRB, GADD45GIP1, ZC3H7B, RANGAP1, COA1, SCFD1, MED4, SRSF1, PHB2, ELOB, EIF3E, TAF11, ANKS1A, SCAF11, MICU2, NAT10, PSMB6, ANGEL2, PRRT2, PAGR1, MVP, MTREX,
MRS2, DHX29, CRY2, COPS4, RPS27L, GDF15, XTBD1, STX12, OXA1L, MRPL16, MOB4, GOSR1, ZNF682, ZNF394, ZKSCAN5, TSACC, TMEM209, SSMEM1, SLC39A6, MRPL27, JRK, FAM178B, EME1, CCT3, LEO1,
TMOD3, NANS, KRT8, WDR33, TSSK6, TMSB4Y, TBC1D22A, SIRT1, NDUFA13, GINS4, ARMC5, PRPSAP2, GPATCH4, SMIM10L1, RIDA, PRH1-TAS2R14, POP1, MIB1, MCOLN1, API5, MRPL15, SNAP47, NDUFAF5, JMJD4, ESF1,
CALM2, TRMT10C, SLC22A16, SFPQ, CSNK1G3, CDH1, BCLAF1, ATP5IF1, TAX1BP3, NOTCH2NLC, MAGEB10, EMC6, TRAPPC2L, MRPS16, HOMER1, GALNS, SLMAP, KIFBP, IST1, ZNF253, APBB2, WDR75, MITD1, METTL2B, MBD6,
DDIT3, STC2, SRA1, REXO5, PRPSAP1, POR, GTF3C5, ERI2, TAF13, SRSF2, SLC25A3, MRPL21, MFSD11, IGHMBP2, ZNF512, TYW1B, SNRNP70, EXOSC2, EPC1, C21orf91, ATAD2, XPC, LSM3, TARS1, SEC11A,
PLA2G4A, H3C8, H2BC10, EIF2B5, ZNF622, ZNF608, ZFAND6, TMBIM6, PDCD6IP, EIF2B3, PRMT6, TRIB1, HMGCL, UBAP2, IARS1, PRMT2IP, AHCTF1, ZNF101, TRIM52, MTMR2, FXR1, EIF3J, ATP13A1, MYH7B, GSS,
ZSCAN12, SRSF11, RAPGEF4, NFATC2IP, MCC, HIPK3, ELK4, COX6A1, BMPR1B, RPL36AL, RPL13A, MGAT2, HPDL, HK2, UBE2S, SNRPB2, SF1, HECTD4, EIF4EBP2, CNOT6, ARL6IP1, ZSCAN25, ZC3H6, PRRG2, NOSIP,
NDUFS2, MPHOSPH10, MCEE, CRB1, ADAMTS4, NUMB, BSDC1, BBS9, TMEM101, MTIF2, MCL1, GABPB2, ZNF93, PIM2, PEX3, NDUFA5, HNRNPAB, C22orf39, ADAT2, AASS, TPI1, TAX1BP1, HNRNPA0, ZNF670, SBNO2,
PCDH10, NDUFA9, MAPKAPK5, C17orf75, AKAP3, RPS13, MAGOHB, CDK8, TMEM94, THOC1, TAF2, SC5D, POLR1F, PDLIM7, NR3C2, ALG8, WASL, SLC2A1, PWP1, IER5, ZNF425, ZNF398, RPLP2, RLF, PIDD1,
METTL3, KDM4D, GAREM1, FBXW7, ERCC3, CWC15, AFF4, PDSS2, MKRN1, ZSCAN9, SPOUT1, PDE5A, NOB1, HIGD1A, GLG1, ACKR2, ZBTB45, UBXN6, TSPAN10, NUP42, NPLOC4, L1TD1, ZNF205, UBL5, COMMD2,
ZNF587B, TPRN, TMEM203, TESK2, SERP1, RRN3, RITA1, PTCD1, PPP1CC, PCNP, NDOR1, KLHL7, EIF5, EIF2A, DNAJC24, DDX54, DCDC1, CPSF4, XPO5, TIAL1, THAP9, SRP14, SMIM15, SEC31A, RPL27A,
POLH, LFNG, GPHRA, FSCN1, CLK1, BSG, BMS1, ZCCHC3, PHIP, ZCCHC17, TRIP11, TRA2A, TNPO3, STAT1, SNRPD3, SNRNP40, PSMC4, POMZP3, IVD, GUCD1, RANBP2, PASD1, MYL6, HPS5, GTF2H1,
FAM86B1, ELL2, ARIH1, RUVBL2, RBBP5, NDEL1, GYS1, GRID2, DSTYK, CLIC4, ZNF35, RPS12, RPL35A, RELB, RCC1L, RBM14-RBM4, RBM14, RAD23B, PHF14, OR11H2, LMO4, DRC9, INTS12, IDH3B, GSTCD,
GOLGA4, GCLC, CEBPZ, STX16, NOP16, IKZF5, HIGD2A, EIF2S2, DISP3, CCDC88A, ACADSB, ZSCAN23, XPO1, SUMO2, SNX16, POFUT1, PLAGL2, NCAPH2, MTAP, LMF2, GRIPAP1, FNDC3B, DNAJC11, DMKN, CCDC43,
ZNF777, ZNF589, WASHC2C, STRN4, SLC30A9, RBM15, POLR2C, FKRP, RLIG1, APPL2, PPP1R11, PLS1, MTHFD2, MIA3, KITLG, H4C16, H2AJ, NOPCHAP1, BRIP1, ADSL, WDR4, TRIM61, PCID2, FBXO21, CUL4A,
COX18, AIP, IFT56, SRSF7, SESN2, RPL14, RIOK3, MTCP1, HMGCR, CMC4, BRCC3, TYSND1, TBCC, SUMO1, SNX17, PNP, PCNT, MINDY2, MED24, HNRNPR, EIF2B4, EHD4, C21orf58, BICRAL, ZNF784,
ZNF354B, SSR2, SF3B4, SELENOH, RAP2B, RABGEF1, PPP2CB, KLHL12, INPP5F, WDR1, USHBP1, SFR1, ID1, BABAM1, ZNF438, TBC1D14, TAFA3, S100A14, RBBP8NL, PPM1J, PAK4, HSPA9, ERLEC1, CHMP1B, ASB3,
UBN2, POLR2J3, GLS, FRAT2, EIF4G2, BORCS5, ZNF714, ZNF700, ZNF672, FASTKD4, SMIM12, RPF2, RARS1, PMPCA, PACSIN2, NUP58, MEF2A, FRS2, FDXR, ENTR1, BCL2L13, ANXA5, UBQLN3, ZSCAN16, ZKSCAN1
